Set: Mouse liver RBFOX2 iCLIP genes.
Species: Homo sapiens
Database: Enrichr library Enrichr Users Contributed Lists 2020
Set type: gene lists contributed by users
Resource: https://maayanlab.cloud/Enrichr

Genes (1352):
AAK1, ABCA1, ABCA6, ABCC3, ABCC5, ABCC6, ABCD1, ABHD2, ABI1, ABTB2, ACAP2, ACER3, ACSL4, ACTB, ACTN1, ACTN4, ACTR1B, ACTR2, ADAM9, ADAMTS15, ADCY8, ADK, ADNP, ADPGK, AEBP2,
AFF1, AFF3, AFG2A, AGA, AGAP3, AGL, AGO2, AGRN, AGTPBP1, AGXT2, AHCY, AHR, AHSA1, AIRN, AK2, AKAP10, AKAP13, ALB, ALCAM, ALDH18A1, ALDH1L1, ALDH4A1, ALDH9A1, ALDOB, ALS2CL,
AMBP, AMPD2, ANAPC1, ANAPC5, ANGPTL3, ANKLE2, ANKRD11, ANKRD17, ANKRD24, ANKRD27, ANKRD29, ANP32B, ANTXR2, ANXA3, ANXA4, ANXA7, AP2S1, AP3D1, AP3S2, AP4S1, APBA2, API5, APLP2, APOA1, APOA2,
APOA4, APOB, APOE, ARCN1, ARF3, ARF6, ARFIP1, ARFRP1, ARHGAP1, ARHGAP17, ARHGAP20, ARHGAP21, ARHGAP44, ARHGAP5, ARHGDIA, ARHGEF12, ARHGEF18, ARHGEF7, ARID1B, ARID5B, ARL5B, ARL8B, ARMC6, ARSG, ARTN,
ASCL1, ASL, ASPHD1, ASXL1, ASXL2, ATAD1, ATE1, ATF2, ATF6, ATL2, ATL3, ATP11B, ATP13A3, ATP1A1, ATP2A2, ATP6V1E1, ATP6V1H, ATXN1, ATXN10, ATXN2, ATXN2L, ATXN7L3, AZGP1, B2M, B3GAT2,
B3GAT3, B3GNT2, B4GALNT1, BAX, BAZ2B, BBIP1, BCHE, BCL2L1, BCL2L2, BFAR, BHLHE40, BICD2, BIRC6, BMPR2, BMS1, BPTF, BRAP, BSG, BTAF1, BTG2, BUB3, BZW1, C4A, C4B, C4B_2,
C8B, CAB39L, CABIN1, CACNA2D1, CALD1, CALM1, CALM2, CALM3, CALR, CALU, CAMK2D, CANX, CAPN15, CAPNS1, CAPRIN1, CAPZA2, CAPZB, CARD10, CARHSP1, CAST, CBFB, CBLB, CCDC159, CCDC47, CCDC50,
CCDC71, CCDC9, CCNG1, CCNG2, CCNL1, CCNL2, CCSER2, CD151, CD164, CD247, CD2AP, CD36, CD44, CD47, CDC40, CDC42, CDC42BPA, CDC50A, CDH1, CDH2, CDK13, CDK16, CDK6, CDK8, CDKAL1,
CDKN1A, CDS2, CERS6, CFAP54, CFH, CFHR1, CFHR2, CFL2, CFLAR, CGN, CHCHD3, CHD2, CHD3, CHD9, CHKB, CHL1, CHMP4B, CHMP4BP1, CHMP4C, CHUK, CLDN12, CLHC1, CLIC4, CLIP1, CLK4,
CLOCK, CLTA, CLTC, CLU, CLUH, CMC1, CMPK1, CMTM6, CNBP, CNIH1, CNOT2, CNOT4, CNTNAP2, COL18A1, COL25A1, COL6A6, COMMD4, COMMD5, COPS7A, CP, CPE, CPEB4, CPS1, CPSF6, CPT1A,
CPT1B, CR1, CR1L, CREB5, CREG1, CRK, CROT, CRP, CRTC2, CRYBA1, CRYZL1, CSDE1, CSF1, CSNK1A1, CSNK1D, CSNK1G1, CSNK1G3, CSRNP1, CSTB, CTAGE1, CTAGE15, CTAGE4, CTAGE6, CTAGE8, CTAGE9,
CTNND1, CTSB, CTSL, CTSV, CTSZ, CUL3, CWF19L1, CXADR, CXXC1, CYB5A, CYB5B, CYB5R1, CYB5R3, CYP7B1, CYTH1, DAZAP2, DCLK2, DCTN1, DCTN2, DDAH1, DDI2, DDIT4, DDX17, DEAF1, DEK,
DERL1, DHCR24, DHX9, DICER1, DLC1, DLG1, DLG2, DLG5, DLST, DNAJB2, DNAJB4, DNAJC12, DNAJC13, DNAJC5, DNM1L, DOCK9, DOT1L, DPP8, DPP9, DRAM2, DRC9, DSC2, DSG2, DSN1, DSTN,
DTX3L, DUS3L, DUSP1, DUSP16, DVL1, DVL1P1, DYM, DYNC1I2, DYNLL2, EAPP, EARS2, ECHDC2, EDEM1, EEA1, EEF1A1, EEF1A1P5, EFTUD2, EGFR, EGR1, EID3, EIF1AD, EIF2A, EIF2AK1, EIF2S1, EIF3C,
EIF3CL, EIF4A1, EIF4B, EIF4E2, EIF4G2, EIF4G3, EIF4H, EIF5A, EIF5AL1, EIF6, ELF1, ELK4, ELMO1, ELMOD2, ELOVL5, EMC1, EMC10, EML4, ENAH, ENTPD5, EPB41L2, EPB41L5, EPHA2, EPHX1, EPN1,
EPS8L2, ERBIN, ERGIC1, ERI3, ERN1, ERRFI1, ESF1, ESYT2, ETF1, ETS2, EWSR1, F12, F2RL1, F2RL2, F3, FADS6, FAF1, FAHD1, FAM107B, FAM120A, FAM124A, FAM135A, FAM135B, FAM13B, FAM13C,
FAM185A, FAM43A, FARP1, FARP2, FAT1, FBXL18, FBXO11, FBXO22, FBXO3, FBXW2, FBXW8, FCRL6, FEM1B, FERMT2, FGF12, FGFR3, FGGY, FHIT, FIGNL2, FILIP1L, FIRRE, FKBP1A, FKBP1C, FLCN, FLNA,
FLNB, FLOT1, FLYWCH1, FMN1, FMNL2, FMNL3, FN1, FNBP1, FNBP4, FNDC3A, FNTA, FOXK1, FOXK2, FOXO1, FOXO3, FRS2, FSHR, FTCD, FTH1, FUBP1, FUS, FYTTD1, G3BP2, GABRB2, GALNT1,
GANC, GAPDH, GAPVD1, GAS5, GBE1, GC, GCKR, GCLC, GDF15, GDI1, GEMIN5, GHITM, GHR, GIT2, GLCE, GLS, GNB1, GNG12, GOLGA4, GOLPH3, GPAM, GPATCH4, GPATCH8, GPHN, GPR17,
GPT2, GPX4, GRB7, GSTM1, GSTM5, GSTO1, GTF3C4, GTF3C6, GTPBP2, HACD1, HACD2, HDLBP, HEBP1, HEG1, HELZ2, HERC1, HEXB, HGFAC, HIPK2, HMGCS1, HMGCS2, HNF1B, HNRNPA2B1, HNRNPH1, HNRNPH3,
HNRNPL, HP1BP3, HPF1, HPN, HSD17B12, HSD17B7, HSD3B7, HSP90AA1, HSP90AA4P, HSP90AB1, HSP90AB3P, HSP90B1, HSP90B2P, HSPA5, HSPA8, HSPA9, HSPB1, HSPBAP1, HSPD1, HTATIP2, HTRA2, HTT, IFFO2, IFNGR1, IFNK,
IGF2R, IGFBP1, IGFLR1, IGSF5, IKBKE, IKZF3, IL31RA, IL6ST, ILF3, IMPA1, IMPACT, INO80, INPP5K, INPPL1, INSR, IPO4, IQGAP1, IQSEC1, IREB2, IRF2, IRGQ, IST1, ITGA3, ITGAV, ITGB1,
ITIH3, ITM2C, ITSN1, JAZF1, JMJD1C, JUN, KAT7, KCNIP1, KCNJ13, KCNQ1OT1, KCNQ5, KCTD13, KCTD3, KDELR2, KDM4D, KDM4E, KDM4F, KHSRP, KIDINS220, KIF1B, KIF21A, KIF2C, KIF5B, KIFC3, KL,
KLC1, KLF6, KLHDC2, KLHDC4, KLHL1, KLHL12, KLHL2, KMT2D, KMT2E, KMT5A, KNG1, KNOP1, KPNA1, KPNA4, KPNB1, KRABD3, KRAS, KRR1, KRT18, KRT8, KYAT1, KYNU, L3MBTL3, LAMP1, LAMP2,
LAPTM4A, LARP1, LARP4B, LARS2, LASP1, LCN2, LCP1, LDHA, LENG8, LEPR, LGALS3BP, LGALS9, LGALS9B, LGALS9C, LGMN, LIMK2, LITAF, LLPH, LMAN1, LMBRD1, LMNA, LMO7, LNPEP, LPGAT1, LPIN2,
LPP, LRCH3, LRCH4, LRP8, LRRC47, LRRC58, LRRFIP1, LRRFIP2, LRRIQ1, LRRN3, LRRTM2, LSM14B, LTN1, LUC7L2, LUC7L3, LURAP1L, M6PR, MAEA, MAF, MAFG, MAFK, MAGI1, MAGI3, MAN1A2, MAN2A1,
MAN2B2, MAP1LC3B, MAP1LC3B2, MAP3K13, MAP3K5, MAP4, MAP4K3, MAPK14, MAPK6, MAPKAPK2, MAPRE3, MASP1, MAST2, MAST4, MAZ, MBD2, MBD5, MBNL1, MBNL2, MCL1, MCM10, MCMBP, MCOLN1, MCU, MDM2,
MDM4, MDN1, MED13, MED15, MEF2D, MEMO1, METAP1D, METAP2, METTL25, MEX3C, MFF, MFSD6, MGLL, MGRN1, MGST1, MIA2, MICAL2, MIER1, MIPEP, MIR141, MIR186, MIR190A, MIR194-1, MIR22, MIR3064,
MIR32, MIR34A, MIR361, MIR582, MIR671, MIR7-1, MIR7-2, MLXIPL, MOSPD2, MPP4, MPV17, MPZL1, MREG, MRPL3, MRPS9, MRTO4, MSRA, MTA1, MTDH, MTF2, MTMR3, MTPN, MTSS1, MYH9, MYL12A,
MYL12B, MYL6, MYO10, MYO1B, MYO5A, MYO9B, MYOF, MYRF, MYRIP, NAA11, NAA25, NAA30, NAA50, NABP1, NACC1, NAV2, NBEAL1, NCKAP1, NCOA2, NCOR2, NCSTN, NDEL1, NDFIP1, NDUFAB1, NDUFS2,
NEAT1, NECTIN2, NEDD4, NEDD4L, NEK7, NF2, NFE2L2, NFIA, NFXL1, NID1, NIPA2, NISCH, NKTR, NLRC5, NME1-NME2, NME2, NME2P1, NMT2, NOC2L, NOL7, NOP2, NOX4, NPAS3, NPM1, NPPA,
NPTN, NR1H2, NR2F6, NR5A2, NRAS, NRF1, NRIP1, NSD3, NSFL1C, NSUN3, NT5E, NUCKS1, NUDT3, NUMA1, NUMB, NUP133, NUP62, NUP98, NXF1, OBSCN, OCIAD1, ODF2, OGDH, OGT, OLA1,
OPA1, ORC4, OSBPL8, OSGIN1, OTC, OTUB1, OTUD4, OTUD7B, OVGP1, P4HB, PA2G4, PABPC1, PABPC3, PABPN1, PACSIN2, PAIP2, PAK2, PAPOLA, PAPSS2, PARD3, PARG, PARN, PARP16, PASK, PATJ,
PAWR, PCBD1, PCBP1, PCBP2, PCDH9, PCSK9, PCYT2, PDAP1, PDCD6IP, PDE3B, PDE4DIP, PDGFC, PDHA1, PDLIM5, PDPK1, PDPK2P, PDS5A, PDZD8, PDZRN3, PECR, PEX11G, PEX14, PGD, PGRMC1, PHB2,
PHF3, PHKB, PHLDA1, PHLDB1, PHLDB2, PIAS1, PIAS2, PICALM, PIGK, PIGR, PIGV, PIK3AP1, PIK3R1, PINX1, PIP4K2B, PIP5K1A, PJA2, PKM, PKN2, PLA2G6, PLAUR, PLBD2, PLCXD2, PLIN2, PLK3,
PNKP, PNPLA6, PODN, POP4, POP7, PPAT, PPFIA1, PPIL3, PPM1B, PPM1L, PPP1CB, PPP1R12A, PPP1R15B, PPP1R37, PPP2CA, PPP2R5E, PPP3CA, PPP3R1, PPP4R4, PPP5C, PRDM6, PRDX6, PRELID1, PRICKLE3, PRKAA2,
PRKACA, PRKACB, PRKAG2, PRKAR2A, PRLR, PRND, PRNP, PRP4K, PRPF18, PSAP, PSD3, PSMC6, PSMD11, PSMD4, PSMD5, PSMD8, PSMG3, PTBP2, PTBP3, PTCD3, PTEN, PTMS, PTPN12, PTPN23, PTPRG,
PTPRJ, PTPRK, PTTG1IP, PWWP2A, QSOX1, QTMAN, RAB10, RAB11A, RAB12, RAB14, RAB18, RAB1A, RAB24, RAB2A, RAC1, RAD18, RAD23B, RALGAPA1, RANBP2, RAP2C, RARRES1, RASSF3, RASSF8, RBCK1, RBFOX2,
RBM28, RBM39, RBMS1, RBP4, RBPMS, RBPMS2, RDH13, RDM1, REC114, REEP3, REEP6, RELN, RERE, RFC3, RFK, RGN, RHOU, RHPN2, RHPN2P1, RIC1, RIC8A, RIDA, RIMBP3, RIMBP3B, RIMBP3C,
RIN3, RMRP, RND3, RNF11, RNF111, RNF125, RNF144B, RNF149, RNF157, RNF169, RNF216, RNF44, RNF6, RNU11, ROCK1, ROCK2, RORC, RPL13A, RPL22, RPL31, RPL5, RPL8, RPL9, RPLP1, RPPH1,
RPS13, RPS19, RPS24, RPS25, RPS29, RPS5, RPS6KC1, RPS9, RPSA, RPSA2, RRAS2, RRBP1, RREB1, RRP8, RSRP1, RTKN, RTN3, RUFY3, RYR3, S100A10, S100A11, SAA1, SAA2, SAP25, SAT1,
SBF2, SCAMP5, SDC4, SDHAF3, SDK2, SEC16A, SEC24B, SEC61A1, SEH1L, SELENOF, SELENOP, SELENOT, SERBP1, SERGEF, SERINC1, SERTAD2, SETD1A, SETD5, SFPQ, SGPL1, SGSH, SH2B1, SH3BGRL, SH3D19, SHROOM3,
SHTN1, SIPA1L2, SIPA1L3, SIRT3, SIRT4, SLAIN2, SLC16A6, SLC18A1, SLC22A23, SLC25A22, SLC25A3, SLC25A30, SLC25A33, SLC29A1, SLC2A2, SLC35A4, SLC35D1, SLC35D3, SLC37A3, SLC38A3, SLC38A4, SLC39A14, SLC3A2, SLC48A1, SLC4A4,
SLC4A7, SLC6A6, SLC6A9, SLC7A2, SLC9A8, SLCO2A1, SLCO3A1, SLFN14, SLK, SLMAP, SLTM, SMARCB1, SMARCC2, SMG1, SMG5, SMG7, SMG9, SMOX, SMPD3, SMYD3, SNAP23, SNAP47, SNHG3, SNORA62, SNORA64,
SNORD33, SNRNP200, SNRNP70, SNRPD3, SNRPG, SNRPGP15, SNTB1, SNX13, SNX16, SNX27, SOAT2, SON, SORBS1, SPAG17, SPAG9, SPEN, SPHK2, SPIN1, SPOPL, SPTBN1, SQSTM1, SRC, SREK1, SRGAP3, SRPRB,
SRRM1, SRRM2, SRSF11, SRSF3, SRSF5, SRSF6, SSR1, ST13, ST13P4, ST13P5, ST3GAL1, ST8SIA5, STAP2, STAU2, STK24, STK25, STK40, STRN3, STX12, STX16, STX7, STXBP3, STXBP5, SUB1, SULT1A1,
SULT1A2, SULT1A3, SULT1A4, SUSD6, SVIL, SYT12, TAF15, TAF1D, TAF4, TAGLN2, TALDO1, TAOK1, TAOK3, TARDBP, TAT, TAX1BP1, TBC1D5, TBC1D9B, TBCE, TCEAL8, TCF25, TCF7L2, TDRD3, TEAD1, TECR,
TEN1, TENM1, TEX10, TEX14, TEX2, TFRC, TGFBRAP1, TGIF1, TGM2, TGOLN2, THADA, THOC7, THRAP3, TIMM23, TIMM23B, TIMM44, TIPRL, TJP1, TKFC, TLN1, TM4SF4, TM9SF3, TM9SF4, TMBIM4, TMBIM6,
TMCO1, TMED5, TMEM106B, TMEM109, TMEM131, TMEM132D, TMEM140, TMEM168, TMEM176B, TMEM183A, TMEM183BP, TMEM200B, TMEM219, TMEM243, TMEM259, TMEM38B, TMEM70, TMOD3, TMPRSS2, TMSB4X, TNFAIP1, TNFRSF12A, TNKS2, TNPO2, TNRC6A,
TNS1, TNS3, TOMM20, TOMM40L, TOR1AIP1, TPD52, TPM1, TPM2, TPM4, TPST2, TRAF3IP3, TRAF7, TRAM1, TRAPPC6B, TRAPPC8, TRIB1, TRIM11, TRIM41, TRIM46, TRIM59, TRIO, TRIP12, TRIQK, TRMT11, TRPC4AP,
TRPM3, TRPM6, TRRAP, TSC2, TSC22D1, TSC22D2, TSHZ1, TSIX, TSKU, TSNAX, TSPAN3, TSPAN4, TSPAN8, TSPAN9, TTC13, TTC14, TTI1, TTLL1, TTPA, TTR, TUBA1C, TUBB2A, TUFT1, TXNL4A, U2AF1L4,
U2AF2, UBA6, UBALD1, UBAP2, UBC, UBE2B, UBE2E2, UBE2G1, UBE2K, UBE4A, UBL3, UBQLN1, UBR1, UCHL3, UGCG, ULK1, UNC13C, UPF3B, URB2, URI1, USP10, USP14, USP19, USP33, USP4,
USP45, USP51, USP7, VAPA, VASN, VEGFA, VPS35, VPS8, WAPL, WASHC4, WBP1L, WDCP, WDFY3, WDR20, WDR26, WDR4, WDR5, WFS1, WWC1, WWOX, XIST, XPO6, YBX1, YIPF3, YME1L1,
YWHAE, YWHAG, YWHAH, YWHAQ, YWHAZ, YY2, ZBTB16, ZBTB18, ZBTB20, ZC3H4, ZC3H7A, ZCCHC7, ZFAND3, ZFAND5, ZFAND6, ZFP36L1, ZFP91, ZFYVE27, ZHX2, ZHX3, ZIK1, ZMIZ2, ZMPSTE24, ZMYND11, ZSWIM8,
ZWINT, ZYX
